regulation of hydrogen peroxide-induced cell death (GO:1903205)
Mus musculus, miEAA, GO Annotations indirect mature

microRNAs (1):
mmu-miR-138-5p
